Organism: Homo sapiens
Source: CellMarker 2.0
Tissue: Synovial fluid
Condition: normal

Marker genes (5):
- CD14 (CD14 molecule): review (PMID 32117263)
- MARCO (macrophage receptor with collagenous structure): review (PMID 32117263)
- CSF1R (colony stimulating factor 1 receptor): review (PMID 32117263)
- HLA-DRA (major histocompatibility complex, class II, DR alpha): review (PMID 32117263)
- CD68 (CD68 molecule): review (PMID 32117263)

Cell type: Macrophage, Synovial fluid
Cell Ontology: CL:0000235
Papers: Macrophage: A Potential Target on Cartilage Regeneration. Frontiers in immunology 2020 (PMID 32117263)
